SLVL
Homo sapiens, Harmonizome dataset COSMIC Cell Line Gene CNV Profiles

A immortal human spleen-derived cell line cell that has the characteristics: Human cell line derived from splenic B cell lymphoma. (Cell Line Ontology, CLO_0050869)

Set type: cell line
Association: gene-cell line associations by copy number variation of gene across cell lines
Measurement: copy number variation by microarray

Low copy number (3):
- IGLL5 (immunoglobulin lambda like polypeptide 5)
- MIR650 (microRNA 650)
- CES1P1 (carboxylesterase 1 pseudogene 1)
